negative regulation of endothelial cell migration
Sus scrofa, Gene Ontology annotations

Any process that decreases the rate, frequency, or extent of the orderly movement of an endothelial cell into the extracellular matrix to form an endothelium.

Identifier: GO:0010596
Parent terms: is a regulation of endothelial cell migration; is a negative regulation of cell migration
Regulates: negatively regulates endothelial cell migration
Child terms with annotated genes: negative regulation of blood vessel endothelial cell migration (20); negative regulation of endothelial cell chemotaxis (2)
Aspect: biological process
Evidence codes: IEA electronic annotation

Genes annotated directly: involved in, IEA (12):
ADGRB1, APOE, APOH, BMP10, DAB2IP, DLL4, DNAJA4, GDF2, PATZ1, PTPRM, SLIT2, THBS1

Further genes annotated to more specific terms (18):
- ANGPT2 (angiopoietin 2)
- ANGPT4 (angiopoietin 4)
- ATP2B4 (ATPase plasma membrane Ca2+ transporting 4)
- CARD10 (caspase recruitment domain family member 10)
- GADD45A (growth arrest and DNA damage inducible alpha)
- HDAC5 (histone deacetylase 5)
- HRG (histidine rich glycoprotein)
- JUP (junction plakoglobin)
- MECP2 (methyl-CpG binding protein 2)
- MEOX2 (mesenchyme homeobox 2)
- NOTCH1 (notch receptor 1)
- PDCD10 (programmed cell death 10)
- RGCC (regulator of cell cycle)
- SPRED1 (sprouty related EVH1 domain containing 1)
- TBXA2R (thromboxane A2 receptor)
- TGFB1 (transforming growth factor beta 1)
- TNF (tumor necrosis factor)
- VASH1 (vasohibin 1)
